complex movement disorder with or without neurodevelopmental features
Homo sapiens, GenCC gene-disease validity submissions

Identifier: MONDO:1060159

Genes (1):
- HPCA (hippocalcin): definitive (autosomal recessive, ClinGen) PMID:1280427 PMID:15878804
